Sodium dodecyl sulfate
Homo sapiens, DSigDB

Evidence: text mining of abstracts

Genes named with it (56):
- CYCS (cytochrome c, somatic): PMID 19802818, 20963232, 21116622, 21116622, 22841066, 23443524
- AURKB (aurora kinase B): PMID 21866697, 24308201, 20345900, 21329348, 21329348, 20157617
- SOD1 (superoxide dismutase 1): PMID 23605642, 24061850, 22505318, 24630363, 22081313, 22919576
- ATP8A2 (ATPase phospholipid transporting 8A2): PMID 20044971, 23021522, 21311030, 20061477, 20822667, 23159622
- TNF (tumor necrosis factor): PMID 23290099, 22728120, 22083235, 21939426, 21805258, 23215655
- ACKR5 (atypical chemokine receptor 5): PMID 21744268, 22577255, 22391529, 22391529, 20488241
- SLC25A20 (solute carrier family 25 member 20): PMID 20684876, 23923418, 24409688, 20002523, 22580312, 20355143
- MINDY3 (MINDY lysine 48 deubiquitinase 3): PMID 22949228, 21182314, 23672369, 21949088, 24619032, 20963232
- CD53 (CD53 molecule): PMID 22322313, 20131323, 22537565, 19702435, 20219652
- F3 (coagulation factor III, tissue factor): PMID 20210441, 23212331, 22832747, 20402790, 23777617, 20456758
- CD86 (CD86 molecule): PMID 21721923, 19702435, 20417223, 20457211, 21163322, 20488241
- GLI2 (GLI family zinc finger 2): PMID 20146380, 21628959, 23841697, 21721923, 21163322, 24964617
- CYLD (CYLD lysine 63 deubiquitinase): PMID 23755664, 24362709, 21898725, 24185912, 21446422, 24311980
- IL6 (interleukin 6): PMID 20428187, 22577255, 22391529, 22391529, 24964617
- PVALB (parvalbumin): PMID 20112986, 22107888, 25016254, 20092826, 20424874, 22841066
- CTSH (cathepsin H): PMID 21071186, 21442550, 23427664, 21702054, 22444160, 20355055
- TP53 (tumor protein p53): PMID 21855885, 22946166, 22946166, 23745024, 24379680
- APP (amyloid beta precursor protein): PMID 21741125, 21781116, 22444160, 24026238, 24832815
- IRF6 (interferon regulatory factor 6): PMID 21567320, 22308732, 20625403, 21131470, 24632519
- MMP9 (matrix metallopeptidase 9): PMID 21498613, 25033650, 24376193, 21745137, 22911225, 23404084
- ALB (albumin): PMID 23660725, 22159637, 22092619, 21812322, 21858313, 22547354
- CSN2 (casein beta): PMID 20492286, 22483713, 20225054, 21037305, 21037305, 21427004
- ACHE (acetylcholinesterase (Yt blood group)): PMID 23656702, 21499785, 20685474, 24308918, 19705086, 23494216
- HPD (4-hydroxyphenylpyruvate dioxygenase): PMID 21420378, 23007996, 24957722, 22752697, 22322313, 23160981
- PLAT (plasminogen activator, tissue type): PMID 23768109, 23768109, 24152103, 22410628, 20180903
- ACOX2 (acyl-CoA oxidase 2): PMID 20461040, 22943185, 24425976, 19883388, 24727399, 20004709
- ALDH1L1 (aldehyde dehydrogenase 1 family member L1): PMID 20346994, 23551154, 20971504, 20043170, 23440944, 21244507
- LDHA (lactate dehydrogenase A): PMID 23487943, 22103940, 20670122, 22121924, 24008587, 25050780
- CFB (complement factor B): PMID 24874437, 23514006, 23635031, 21074515, 25049493, 24146379
- MPO (myeloperoxidase): PMID 23212331, 22277247, 22113304, 24766280, 24136557, 22805285
- BBS9 (Bardet-Biedl syndrome 9): PMID 24767835, 24407689, 21563688, 22439589, 22265549, 20524423
- DSC2 (desmocollin 2): PMID 22612584, 23602990, 20713138, 20684739, 19637379, 20721604
- SHBG (sex hormone binding globulin): PMID 22228559, 22228559, 20091155, 20091155, 20091155
- TRAPPC9 (trafficking protein particle complex subunit 9): PMID 21637931, 24258097, 24519439, 24816468, 20206834, 21204292
- NONO (non-POU domain containing octamer binding): PMID 22908889, 20598431, 22226070, 20237573, 23263250, 20496120
- PRSS3 (serine protease 3): PMID 22324799, 22107888, 22585504, 24063167, 22663095, 24034223
- SLC7A1 (solute carrier family 7 member 1): PMID 23511625, 20127410, 24197783, 23377791, 23858757, 21416337
- EMCN (endomucin): PMID 22803763, 22803763, 21317263, 21317263, 21941224, 20130782
- CDT1 (chromatin licensing and DNA replication factor 1): PMID 21833762, 20036636, 22326892, 22619530, 22619530, 23570985
- PHETA1 (PH domain containing endocytic trafficking adaptor 1): PMID 21800509, 21894570, 23249182, 21364045, 23758276, 21093408
- SLC25A16 (solute carrier family 25 member 16): PMID 21620970, 24004566, 21344942, 22402181, 22621990, 23175177
- AWAT2 (acyl-CoA wax alcohol acyltransferase 2): PMID 21502745, 22584822, 24365767, 24763624, 24448829, 20035993
- HBB (hemoglobin subunit beta): PMID 22749988, 20423061, 20423061, 22585503, 22585503, 23543463
- PRDX2 (peroxiredoxin 2): PMID 21443616, 24478081, 24277801, 19929822, 21476870, 21070768
- LYZ (lysozyme): PMID 21071258, 23110666, 21994135, 23672369, 19913647, 21727047
- FN1 (fibronectin 1): PMID 22092681, 24320825, 20562289, 21501189, 22082039, 23638920
- F9 (coagulation factor IX): PMID 20614828, 22897769, 22897769, 22231264, 21780140, 23303700
- TXN (thioredoxin): PMID 23215659, 21368419, 20607854, 23286243, 24996347, 20496120
- PLG (plasminogen): PMID 23967870, 21664449, 22410628, 20180903, 20180903
- MMP2 (matrix metallopeptidase 2): PMID 21498613, 24376193, 21745137, 21085107, 23404084
- RHO (rhodopsin): PMID 21704201, 23056203, 22926530, 23280751, 23570410, 21073427
- HSPA4 (heat shock protein family A (Hsp70) member 4): PMID 21036080, 24524017, 21775503, 21188661, 22806013
- NPHS1 (NPHS1 adhesion molecule, nephrin): PMID 22950662, 21235244, 21822731, 23692978, 21209883, 20800236
- OPTN (optineurin): PMID 23013444, 24816468, 24957871, 20146380, 23399317, 22103940
- KSR1 (kinase suppressor of ras 1): PMID 20687340, 23970844, 21516973, 22503881, 22980121, 19902382
- NDUFA5 (NADH:ubiquinone oxidoreductase subunit A5): PMID 23768111, 20806251, 21664449, 23858757, 23915000, 22332825
